Organism: Homo sapiens
Source: miEAA, TransmiR Transcription factors precursor

microRNAs (26):
hsa-let-7b hsa-let-7i hsa-mir-10396a hsa-mir-1179 hsa-mir-12136 hsa-mir-17 hsa-mir-186 hsa-mir-18a hsa-mir-19a hsa-mir-19b-1 hsa-mir-200c hsa-mir-20a hsa-mir-3157 hsa-mir-342 hsa-mir-3648-2 hsa-mir-3925 hsa-mir-4485 hsa-mir-4802 hsa-mir-544b hsa-mir-5692c-2 hsa-mir-5699 hsa-mir-5704 hsa-mir-598 hsa-mir-7-3 hsa-mir-7161
hsa-mir-92a-1

microRNA set: EHMT2
